# Rfx3 (regulatory factor X, 3 (influences HLA class II expression)) (part 4 of 4)

Organism: Mus musculus
Source: TFLink, small- and large-scale evidence

Targets, continued:
Cacna1d, Fam228b, Slc5a3, Paox, Tmed8, Rnf113a2, Jhy, Wdr13, Rad50, Ippk, Snx4, Cnot1, Mutyh, Trmt61a, Hc, Klf16, Nfkbiz, Larp4, Adamtsl4, Irf2, Cep152, Jade3, Aacs, Timm17a, Thop1,
Dbt, Shisal1, Ctxn2, Nrxn1, Atxn7l3b, Tmem131, Cbl, Amigo2, Spats2, Cdk18, Zfp36l2, Phf10, Casp8, Mdm4, Preb, Plk5, Kif20a, Hmbs, Yod1, Kansl3, Sdhd, Zdhhc18, Flna, Armc7, Cd5,
Aldh3b3, Gm29609, Fbxw7, Tecr, Ccdc47, Srebf1, Mkln1, Aplp1, Rnf216, Vwa5b2, Snrpa, Noct, Gins2, Cert1, Rara, Espnl, Pcgf2, Rnf144b, Vasp, Prkn, Grk2, Apba2, Agps, Smim30, Tmem176a,
Romo1, Tmbim1, Commd10, Tmem220, Slc12a4, Polr2f, Ogfod2, AY074887, Rtf2, Yars1, Galnt3, Mtss2, Dok1, Zfp335, Cstb, Slc7a2, Rnd3, Rap2c, Ufd1, Mettl5, Mrto4, Tuba1b, Calcoco1, Pfdn2, Nova2,
Trim24, Maoa, Fam161a, Plek, Ckap5, Dynlrb2, Gm4791, Pnpt1, Ccdc83, Ccm2, Isca1, Smpd3, Phf24, Fbxo32, Scaf8, Klhl8, Dgcr8, Nus1, Neurl1b, Csf3r, Tubb5, Zfp457, Dpep2, Zfp12, Lins1,
Arhgef9, Ctdspl, Ywhab, Ryk, Birc6, Akr1c14, Nadk2, Erc2, Coasy, Tubgcp2, Exosc4, Gm527, Atp9a, Tll1, Rnf126, Zmpste24, Drc4, Rps12, Hdgfl2, Lyst, Helz, Phf6, Cers6, Suv39h2, Aak1,
Zfp280d, Fkbp8, Ccdc184, Crat, Tex261, Fam135b, Rpap2, Celf6, Cenph, Mrpl21, Man2c1, Ppl, Gli2, Pdcl3, Gigyf2, Capn15, Phf20, Strn4, Dnajb5, Atp5mc2, Chst9, Etaa1, Kti12, Tnks, Glipr1l1,
Brd3, Filip1, Pmepa1, Rsl24d1, Sgk3, Lsr, Pnrc1, Marcks, Kcnip3, Rorc, Tmem179, Pdcd4, Lbr, Trim23, Dkc1, Zfp58, Hnrnpdl, Mex3a, Prr14l, Grhpr, Clpb, Tas1r1, Rbbp6, Mrtfb, Rnf166,
Ctsa, Popdc2, Islr2, Serpinb1a, Arhgap11a, Ngrn, Sdha, Slc2a9, Aloxe3, Dhx34, Nme3, Ska3, Cldn3, Cd40, Ccnq, Ndc1, Fem1a, Spryd3, Gpr158, Auts2, Vps45, Dock2, Dclk1, Ptprm, Rundc3a,
Reep3, Jph1, Cpm, Pou2f2, Zfp39, Fem1c, Tada1, Prkcg, Trpm5, Cep95, Ubap2, Usp43, Sh3bp2, Micu1, Gm28036, Trgv3, Edaradd, Slc7a11, Rsph3b, Mif4gd, Slc25a25, Tpcn1, Plpp1, Agpat2, Itgal,
Ccdc126, Polr3d, Vrk3, Fbxo38, Rab21, Ift20, Samd5, Gemin8, Unc5a, Golga1, Tmem8b, Vill, Marchf10, Fcho1, Slc25a22, Acd, Rasl11b, Atp5mc1, Fryl, Map2k3, Pdik1l, Osbpl11, Hycc1, Zfp696, Stx8,
Kdm2b, Nipa2, Tmem256, N4bp2, Esd, Rnf144a, Lsm11, Fadd, Mmp9, Hnrnpc, Cdh23, Kdelr3, Ncam1, Map4k3, Zfp248, Drc7, Prkar2b, Fgf4, Rgl1, Lyrm2, Rell1, Mtf1, Rbm7, Rrp12, Pycr2,
Pdgfd, R3hdm4, Prcd, Alkbh3, Cldn1, Gclc, Lingo2, Brpf1, Cdc73, Pex3, Ankrd1, Man1b1, Egfl7, Vash1, Pdcd7, Ypel4, Chrna7, Ago3, Cdc42, Ephx4, Fra10ac1, Dtymk, Cep85, Apc2, Ddi2,
Ube2e3, Qrich1, Apol6, Cdc37l1, Gpn1, Usp32, Fundc2, Tank, Raly, Atp6v1c1, Per1, Myh7b, Eif6, Zfp275, Pank2, Map3k15, Stk25, Nup58, Rps6ka2, Rad54l2, Snx6, Kpna6, Acad10, Lcp2, Ptpdc1,
Lypla2, Eml2, Bbs12, Apcdd1, Rab14, Tmem128, Ddx3x, Mdm2, Rapgef1, Mpst, Cldn7, Zfp995, Trmt2a, Ccdc15, Abca15, Wdr59, Slc4a4, Ucp2, Hmgxb4, Lancl2, Pprc1, Epb41l4b, Ppp2r5b, Mab21l4, Rpl22l1,
Exph5, Frmd4b, Yae1d1, Ralbp1, Bend4, Lemd3, Zfp764, Tceal9, Acad12, Prlr, Sptssa, Mylk, Arpp21, Nelfb, Capzb, Hpgd, Eif2d, Stk33, Ccdc66, Pcbp2, Irak1bp1, Cdkal1, 2610021A01Rik, Dus4l, Smim33,
Rbm38, Zdhhc21, Rbm6, Ell3, Pqbp1, Hook2, Cacnb2, Zfp24, Eloc, Slc60a2a, Slc26a2, Lhfpl4, Gm5148, Tagln3, Ppp1r18, Il17rb, Letmd1, Gaa, Atg14, Aasdh, Tubb2a, Tcte2, Rbm15, Pbrm1, Gde1,
Cplane1, Kras, Fam117a, Meak7, Ywhaz, Dcp2, Brsk1, Rgs4, Crkl, Csrp1, Pogk, Stc1, Ass1, Lrrc56, Rtca, Wdr76, Psen1, Slc33a1, Gm21981, Tnfrsf1a, Ndufb7, Med6, Amigo1, Cd2ap, Heatr5b,
Kri1, Fev, Itga8, Meiob, Grk4, Sncb, Arl5b, Cops9, Rplp2, Klhl26, Emd, Atp7a, Ydjc, Lrrc7, Utp15, Atp2b2, Edrf1, Uqcc3, Tfcp2l1, Wdfy1, Ro60, Tpr, Zfand4, Morn4, Iba57,
Efna3, Slc25a42, Sypl1, Tnfaip8l1, Txnrd3, Top3a, Rad51, Fbxo43, 2610008E11Rik, Slc25a1, Gng13, Riox2, Dcp1b, Rps6ka4, Ppih, Atp8b3, Sgcz, Coprs, S100a10, Xpr1, Pcbp1, Gm42957, Tspan18, Ggh, Spsb4,
Scp2, Parp10, Abhd18, Rtn4, Tspan9, Pde4d, Tbc1d10b, Rnmt, Oas1c, Cep19, Rps6kc1, Kif20b, Grid2ip, Cry2, Ust, Junb, E130116L18Rik, Spire2, Rangap1, Cdk12, Emilin1, Paics, Szrd1, Gm10941, Zc3h6,
Dnajc18, Gm10306, Cript, Tmtc2, Rhbg, Cbr1b, Zfp747, Ubb, Lbh, Tcp11l1, Grina, Tubg2, Adam5, Hsp90ab1, Kank4, Pard3b, Rwdd3, Cdc42ep2, Tbc1d8b, Kctd6, Rcc2, Slc7a7, Naprt, Gphn, Gm5134,
Tubg1, Sumo3, Lck, Kpna3, Or10s1, Frat2, Pign, Csk, Rbmxl1, Pip5k1a, Caprin2, Galnt14, Eftud2, Inpp5a, Cntn4, Ndufs5, Slc66a1, Pik3c2b, Zfp36, Rras2, Ctxn1, Hspb6, Alkbh8, Mast3, Ttc24,
Agpat4, Pag1, Tfam, Nat8l, Slc35c1, Asb8, Cd34, Pkig, Cybc1, Tmem229b, Slc35b3, Ankrd45, Upk3a, Gapdh, H2-T23, Jmjd7, Taok2, Tuba1c, Man1a, Ap3m1, Trpm3, Myadm, Csrnp2, Mcee, Ndufs8,
4930503L19Rik, Glrx, Pdia6, Inafm1, Lonp1, Lrrc3, Dync1li2, Rnaseh1, Gm10382, Elk4, Gmfb, Fbxl12, Gpr137, Pacs2, Tec, Tshz3, Trim25, Ggt7, Pipox, Scaf11, Ocln, Usp3, Arhgdia, Zfp384, Amotl1,
Pigg, Nap1l4, Nectin3, Poglut3, Cptp, Parva, Dtnbp1, Fnip1, Arrb2, Copz2, Nme9, Prkci, Ins2, Tnpo2, Psmd9, Mob3b, Haghl, Ube4a, Tmppe, Sphk2, Cpt1b, Ilf3, Klhl31, Dock9, Polb,
Ccdc121, Xrcc2, Gprin3, Trnp1, Cnnm2, Coq10b, Crybg2, Mtmr9, Zfp637, Rfc4, Syt4, Tnfrsf11a, Gtpbp2, Btd, Nudt17, Uggt1, Zfp768, Zfp28, Purb, Myo3a, Clns1a, Cpne7, Ube2i, Sp4, Chrdl2,
Emg1, Clcn4, Itm2b, Slc9d1, Xrcc1, Orc5, Scamp3, Dnajc1, Naa40, Fam209, Coxfa4, Ica1, Rad54b, Mrpl42, Prpf3, Taf8, Elp5, Glmn, Upf1, Emc8, Wbp2, Armh3, Coq6, Eif1b, Chchd4,
Dcaf1, Gtf2h5, Naa30, Sowahb, Anln, Lmf2, St8sia5, Mov10, Trappc11, Lca5, Cdc14a, Ccdc34, Atp2a3, Cyb5d1, B9d1, Kncn, Ddx24, Zcchc4, Nkx2-1, Ifi27, Nipal4, Nr4a1, Tdrp, Gnao1, Wfdc10,
Fut1, Spry2, Pdhx, Atf6, Gca, Luc7l, Gm10722, Ano3, Mgat3, Tmem95, Otulinl, Abhd17b, St6galnac5, Rbpms2, Gins3, Cbx5, Ubr7, Tmem109, Ascl4, Plekhh1, Unc13a, Strip1, Rmnd5a, Tmem158, Fam117b,
Gm20521, Marchf5, Gpx4, Mapk8ip1, Ikzf5, Ncaph2, Tmc8, Dnase1l3, Ca10, Ube2d2a, Asah1, Togaram1, Smc1b, Camk2n1, Smu1, Trpm2, Ncbp2as2, Tdp2, Akap7, P2ry6, Carhsp1, Usp33, Tut4, Armcx2, Macrod1,
Bace1, Tmt1a, Aldh1b1, Nol4l, Nfya, Lrriq1, Rpl32, Ssrp1, Fan1, Npm3, Nlgn3, Abcf3, Suv39h1, Otulin, Nr2c1, Pctp, Tbc1d7, Lzts3, Gas6, Ldlrap1, Fgfr1op2, Gcn1, Mrps16, Kif5b, B3galnt2,
Tagln2, Ppp2r5c, Tsc22d1, Opcml, Gm6658, Zfp185, Rtcb, Upf3a, Pak1ip1, Pnpla8, Meaf6, Ptpra, Clasp2, Ube2s, Dzip1, Anxa2, Trhde, Gnpnat1, Lrrc51, Terf2, Tor2a, Lrrcc1, Zfp219, Bbof1, Phykpl,
Mettl2, Smarcd1, Trim21, Klhl25, Rigi, Cyp4f13, Csnk2a2ip, Osgin1, Pde9a, Plscr1l1, Pacrg, H2ac23, Snap23, Zmat4, Gosr1, Haus4, Armc9, Trappc6b, Cops6, Chchd5, Zmym1, Rprd1a, Marchf8, Dnm1l, Foxk1,
Ttyh1, Scyl2, Nudt9, Gm10198, Dusp28, Arsa, Coq5, Mbnl1, Coa5, Fbxo30, Prpf39, Kcnj6, Iqank1, Mnd1, Zfp667, Usp48, Grik5, Mettl17, Gpc4, Fkbp3, Hist1h2ap, Rplp0, Cdkn2a, Smc2, Sgip1,
Etv1, Siral2, Esrrb, Neu1, Fam124a, Ift122, Pnp, Mrps33, Cebpd, Ntn1, Dcun1d2, Med1, Zkscan17, Arih2, Togaram2, Rarb, Adrm1, Lrrc34, Npcd, Riox1, Amdhd1, Cpeb2, Osgepl1, Itga2, Sub1,
Mrpl19, Lemd1, Rps27, Ppm1l, Pigt, Ralgapa1, Nelfcd, Flt3l, Adgra2, Sema4a, Fbxo36, Cct6b, Cd151, Mettl21a, Tsnaxip1, Ablim3, Dgkq, Bsdc1, Lrrc24, Map4, Abcg5, Washc3, Dnajc15, Tceanc, Chmp4c,
Purg, Atl1, Zdhhc8, Cux1, Chchd6, Slitrk5, Pgm3, Tbc1d25, Mrpl1, Selenop, Tcerg1, Dtx2, Arfgef2, Tmem63c, Man2b2, Camta1, Pabir1, Ttc27, Pigl, Ppfia1, Dcaf11, Tmem268, Lman1, Usp22, Katnbl1,
Csnk1e, Sh2b1, Ascc2, Sez6l, Fasl, Mus81, H2ac20, Vars2, Gar1, E4f1, Bag5, Slc4a1ap, Nt5dc1, Slc35d3, Trp53inp2, Plekhb1, Fam171a1, Msx3, Dgat1, Arl3, Uqcrh, Ccdc124, Lrrc75b, Rasal2, Fv1,
Gm10644, Ddx31, Eif2s2, Rnf44, Nkain2, Hace1, Poldip3, Tmem51, Eml4, Cox11, Cks1b, Sar1b, Lpcat4, Dusp8, Anapc2, Vwa5a, Csnk1g3, Magt1, Fhod3, Rab43, Prpsap2, Tmem218, Sema6b, Usp14, Mettl4,
Trub1, Soat1, Tmem164, Pik3r2, Trpv2, Anxa4, Ecpas, Hgs, Aplf, Ywhag, Cept1, Pam, Mepce, Pus7, Ncdn, Magi1, Slc10a6, Fuom, Nap1l2, Hexim2, Gls, Lurap1l, Smc5, Cul3, Btbd1,
Hs3st4, Rps6ka1, Amot, Rpl35a, Sdad1, Cck, Tet3, Lrp10, Clk1, Pex10, Ccdc107, Gab2, Vldlr, Cyb561d2, Zfp687, Eml5, Camk4, Cfap57, H2aj, Gtf3c6, Pla2g4f, Pacs1, Cyp26c1, Tdrd7, Trim27,
Mecp2, Tspear, Tigd2, Auh, Plek2, Slain1, Mrpl45, Txnrd1, Smad5, Smpdl3a, Dcaf6, Gm7008, Foxp1, Nudt19, Fbxl19, Ankrd63, Ferry3, Clba1, 2810408A11Rik, Tbc1d4, Ttc16, Gchfr, Cdan1, Vma22, Msl2,
Pfn4, Cfap73, Eef2, Cd55, Slc22a23, Chst14, Nrg1, Tuba1a, Ric3, Stx16, Cdk10, Ptms, Sox11, Rps3, Phf21a, Baz2b, Ceacam18, Rit1, Magi2, Daxx, Tprg1l, Dgat2, Shpk, Nrxn3, Mrps18a,
Sppl3, Lrrn1, Dnajc19, Cenpu, Cklf, Rccd1, Tmem132b, Kmt2d, Dkk2, Proca1, Depdc1b, Tmem71, Spns1, Ift52, Mtf2, Socs3, Rab11fip1, Lmtk2, Ppfia4, Kctd12, Rnf26, Mtmr4, Pfdn6, Col16a1, Bora,
Flad1, Arhgap33, Frmd5, Gtpbp10, Uros, Pkd1l2, Uhrf1, Dis3l2, Hltf, Hnrnpf, Dennd4c, Cep128, Hnf4a, Degs2, Septin7, Tmem43, Ada, Serinc1, Rnf186, Slc25a23, Adm, Actr10, Mettl8, Hsd17b7, Gm10717,
Lhx2, Irf1, Ss18, Pcmtd2, Gale, Bmp1, Entrep3, Lamtor5, Rbm48, Arpc3, Slc12a2, Bola1, Ror2, Tfip11, Sugct, Vamp3, Slc9a5, Cdc45, Ppp6r3, Wdr83os, Snrpb2, Bloc1s6, Atp6v0a1, Mlx, Tmem106a,
Armc5, Chd7, Acp1, Rcan3, Hdlbp, Nicn1, Tceal3, Zcchc17, Baiap2l1, Zfp638, Ntn3, Stum, Scube1, 4933424G06Rik, Ctsd, Mmgt2, Flrt3, Utp4, Ifi30, Slc16a9, Opa1, Ddb1, Myo9a, Dvl1, Tubgcp5,
Hypk, Bdh2, 2410002F23Rik, Chic2, Ano2, Gpat3, Gpc5, Rd3, Pfkfb3, Rapgef2, Spata24, Pdzk1ip1, Sanbr, Parp2, Ndor1, Mzt2, Tle4, Otub1, Senp6, Man1c1, Atp2c1, Iah1, Epb41l5, Rpl34, Sec13,
Sacs, Abca3, Cnpy2, Shisa5, Tjap1, Anxa3, Smyd4, Grin1, Gpr75, Cyc1, Ncbp3, Pomk, Nup153, Mapkap1, Nudt21, Atrx, Hpca, Chtf18, Arg1, Mtln, Snrpn, C2, Lrig2, Cyb561d1, Lmcd1,
Nfs1, Prxl2c, Anapc5, Plcb2, Fnta, Cpeb4, Gm27021, Abhd3, Atxn7l2, Rap1a, Unc5c, Dsg2, Vps8, Fktn, Ube2w, Fuz, Habp4, Nhp2, Mup3, Zfp354a, Usp12, Ube2l3, Emc3, Ppp1r3e, Fam234b,
Slc18a3, Myo6, Bpnt1, Cfap119, Iqsec3, Bin3, Nyap2, Mlec, Cep70, Dlst, Syngap1, Cyfip2, Dhrs7c, Iqgap3, Cblc, Prps1, Pbx3, H1f1, Dis3, Tsc22d2, Ak9, Isca2, Pepf, Ttc21b, Retsat,
H3c2, Bmyc, Atp11c, Nktr, Rngtt, Tmem80, Rgs14, Ddx47, Vegfa, Kctd3, Trappc3, Cd82, Zfp473, Shroom3, Cnih4, Rtn4r, Pigu, Dmac1, Reep4, Mrpl18, Accs, Plch1, Tnfaip3, Fgfr1, Tut7,
Gon7, Ramacl, Camkk2, Vcp, Zfand2a, Ttc33, Ceacam1, Ginm1, Oprd1, Ulk1, Ptgr3, Thap3, Abhd14b, Hif1an, Zbtb17, Zfp639, Prdx2, Mex3b, Stub1, Neurod1, Tmem25, Cct8, Cdk7, Sstr3, Cd160,
Sh2d6, Ccser1, Napg, Zkscan14, Ttl, Taf13, Rnf121, Rassf3, Akap9, Polr2i, Tenm1, Cxxc1, Rnf43, Rps27a, Puf60, Pklr, Ece2, Laptm4b, Pole, Tmem161b, Maco1, Ext2, Cngb1, Prpf18, Trim59,
Ppp1r15b, Nfatc2ip, Gm29394, Gadd45b, Tcp1, Wipf3, Tmem222, Zfp37, Hat1, Tmem123, Rps19, Hsd17b8, Galnt18, Creld2, Thrb, Dapk3, Kmt2b, Atxn7l3, Bop1, Abcg8, Pkia, Adap1, Ptpn12, Wdr36, Anp32e,
Tjp2, Cnot7, Angel2, Etf1, Atg4c, Gm9918, Nes, Ufm1, Mblac2, Setd7, Smdt1, Psmd7, Vdac2, Cenpc1, Wdfy3, Ier3, Map3k12, Pdcd10, Frk, Plin5, Pde4b, Ppp1r9b, Lrrc28, Thsd7a, Dtx3l,
Lsm14b, Nfu1, Lpin1, Lamp1, Dvl3, Acp6, Selenos, Cfap70, Mybl2, Lasp1, Ip6k2, Trim36, Tmem147, Foxj1, Gnl2, Cited2, Dnah10, Pik3r4, Rfc5, Cops7b, Nr4a2, Slc25a4, Cep97, Ube2d3, Pnma2,
Kif3b, Chek2, Plpp6, Fkbp15, Msh2, Pcp4, Klf10, Dnaja3, Ammecr1, Rnf207, Fstl3, Sema4g, Tbc1d19, Crhr1, Dusp23, Cab39l, Sir2l1, Vmp1, Hus1, Smc6, Kremen1, Gm20449, P4ha1, Pkhd1l1, Cyb561,
Arpin, Mageb3, Gpsm1, Hspb7, Tmem145, Ttc23l, Clasp1, Prss8, Eif4enif1, Arhgap1, Aph1a, Zfp994, Smim45, Erbin, Cdipt, Ppib, Slc25a12, Rpl13, Arl6ip5, Septin4, Hnrnpa1, Dlg2, Gtf2a2, Myo1d, Tssc4,
Cdh24, Nbeal2, Prkag2, Nmrk1, Grb7, Efcab12, Prelid3b, Slc6a6, Cstad, Cnot8, Pten, Cyb5d2, Psmb5, B9d2, Ppp1r35, Hnrnpa3, Cep89, Tmem38a, Tesk2, Ndufs2, Spast, Vps37d, Ldlr, Stag2, Fam114a2,
Mcur1, Celsr3, Nbr1, Atosa, Mxra8, Pdlim1, Bcan, Cldn23, Tex15, Pcsk1n, Tcea2, Eea1, Med31, Cep85l, Ccrl2, Phb2, Dusp3, Klhl21, Shoc2, Crybb3, Zfp960, Csnk2a2, Dnajc25, Ctdnep1, Zswim1,
Tcaim, Harbi1, Ndufaf1, Cpped1, Fhdc1, Rnf25, Rgs16, Bag2, L2hgdh, Lrfn1, Glo1, Map2k1, Shq1, Mt3, Bhlhb9, St13, Gpr149, Nop14, Kcng4, Snx10, Cd164l2, Wdr4, Zfp933, Josd1, Dpf1,
Ptch1, Spdef, Fam13a, Sugp2, Pmpcb, Timm9, Ppp2r5d, Zkscan8, Chil5, Rnf39, Fgf1, Itfg1, Rsbn1l, Phactr2, Tchp, Acat2, Tbl1xr1, H3c1, Zfp607b, Drap1, Spata6l, Sgms1, Tff3, Alpk1, Ltbr,
Nup54, Col7a1, Entpd8, Ndufaf7, Serhl, B3galnt1, Spsb3, Skic8, Timcc, Adam23, H2ac6, Ddt, Nans, Cacna1a, Lin9, Lypla1, Psap, Zfp738, Pde6d, Dohh, Kyat1, Ibtk, Rabl3, Ptgr2, Lsm10,
Ptges3l, Uqcrq, Arhgef16, Me1, Snx7, Stk32c, Slc30a5, Esrp2, Dapk2, Gorab, Dbn1, Hepacam2, Faf2, Pycr3, Socs5, Plekha8, Slc12a3, Ranbp6, Dnajc4, Atp5mk, Srbd1, Aadat, Stard5, Ltbp1, Gdpd1,
Rheb, Nup133, Arl13b, Zfpl1, Sde2, Klf13, Ly6g6g, Pxmp2, Rbmx, Zfp385a, Ddx27, Agtpbp1, Arf1, Pfkfb2, Retreg3, Ebpl, Pgbd5, Entpd3, Mapre3, Golim4, Psme3ip1, Ncoa2, Mlkl, Nab1, Spindoc,
Rnaseh2a, Bnip3, Ofd1, Agbl4, Zfp811, Hmgxb3, Dstn, Acp2, Nol8, Gm28047, Tomm20, Parg, Fzd4, Pigp, Slc7a8, Clpx, Ap1m1, Endog, Tmed2, Cryz, Eprs1, Psmb10, Abcc1, 4930408O17Rik, Dnaaf5,
Atp6v1c2, Entpd6, Wdr17, Trappc14, Tex9, Cep57, Unc119, Adh6b, Tmem165, R3hdm1, Fmn1, Triap1, Dmbx1, Mef2b, Ndufaf2, Alg8, Zwilch, Gemin7, Akip1, Ccdc85c, Brip1, 4930544L04Rik, Nsmce4a, Glb1, Pakap,
Elf4, Pomgnt1, Ddx25, Rasa1, Ppp2r5a, Gm973, Msmo1, Cnbp, Scg5, Tinagl1, Eid2, Ubxn2b, Zbtb7b, Rec8, Wdr35, Ufsp1, Glrb, Slc60a2b, Hibadh, Nr4a3, Zzz3, Ahi1, Ppm1m, Nudt5, Epb41l2,
Ifit1bl2, Gas1, Top3b, Tnik, Ly86, Dip2a, Moap1, Usp4, Zfyve26, Zfp512, 2310057M21Rik, Cep192, Cplane2, Lrrc36, Tspoap1, Smarcal1, Endov, Tmem11, Kif17, Elac2, Socs1, 1700013D24Rik, Ash2l, 1600014C23Rik, Sik3,
Fbxl15, Mosmo, Stk26, Tomm70a, Cep104, Snx12, Rcbtb2, Sec62, Sun1, Scaf4, Thsd4, Ddx21, Sft2d1, Slc12a5, Ndufb11, Rif1, Diaph3, Pth1r, Gbe1, Cbr3, Hp1bp3, Eef1g, Plaat3, Heca, Clock,
Zfp523, Zfp112, Fam168a, Elp2, Pigv, Pwwp4c, Eif2b4, Zfp69, Tafa5, Chchd3, Nxn, Usp16, Brwd1, Dact3, Twf2, Scyl3, Pgap1, Spin4, Gramd1a, Dus3l, H2-Q2, Eya3, Spata25, Itch, Mrps22,
Zbtb44, Pimreg, Slc16a12, Zgpat, Ric1, Fzd3, Itgb7, Smarce1, Yipf5, Ergic2, Lhfpl2, Pwp1, Usp42, Adra2b, Nae1, Prss53, Tstd2, Tal2, Rpl23, Ap5s1, Hmgn5, Taf4, Lpcat3, Plekhf1, Gtf2h4,
Zfp628, Zdhhc3, Eif4a3, Lyrm4, Cpne1, 9130230L23Rik, Ddit4, Wdr49, Smg7, Efcab14, Fen1, Ndufa10, Sipa1l3, Snapc3, Morf4l1, Clk2, Zfp386, Tyw1, Ipo7, Kitl, Chst5, Sptbn4, Ptprd, Ttyh2, Hebp2,
Itpr1, Nip7, Zfp207, Mycbp, Frmd6, Cgas, Btbd6, Rbm41, Ube2u, Wdr6, Terf2ip, Elof1, Arhgap23, Cdh8, Wnk4, H2bc27, Mindy2, Elmod3, Selenoi, Myo7a, Ky, Otud4, Fah, Mrps28, Fam131a,
Lrr1, Zfp354c, Cfap74, Asb3, Tmem178, Azin2, Arl16, Coa7, Dync2li1, Dcbld1, Lgr6, Zik1, Surf4, Sco1, Grtp1, Pcyox1, Rbck1, Plekhm3, Zfp84, Rassf6, Siah3, Slc25a17, Ddx39b, Gsk3b, Bud23,
Flvcr2, Ndufa1, Map9, Tnfrsf12a, C2cd3, Uevld, Slc35f5, P3h1, Rnf24, Hunk, Myd88, Ppil1, Dnajb14, 6430548M08Rik, Rhpn2, 4933407L21Rik, Dnajb6, Guk1, Atp1b3, Tstd3, Rad9b, Mmp11, Fdx2, Dbi, Ppp1r3d,
Kiss1r, Lysmd3, Gm12258, Tmem14c, Pgm1, Vstm2a, Lgr5, Map3k10, Exoc5, Stkld1, Gm5447, Acot4, Exd2, Zswim5, Mrpl43, Pgrmc1, Bcar3, Nprl3, Crem, Scai, Nt5c3, Kif6, Gem, Rasa2, Rap1gap,
Nrde2, Irf2bp2, Thoc7, Dppa2, Actn1, Gm12830, Ptprk, Phospho1, Lysmd1, Abhd15, Farsb, Rrm1, Katnb1, Hs3st6, Pagr1b, Ankrd40, Actl6a, Kifc2, Trmt11, Gm13090, Trp73, Clu, Acin1, Elp3, Sec23b,
Mcoln1, Hdac6, Lmbr1, D16Ertd472e, Tor3a, Orc6, Rbak, Map3k21, Ing1, Kif2c, Stt3a, Afg3l1, Copz1, Xpo6, Slf2, Dusp10, Timmdc1, Btbd3, Zmynd12, Camk1, Mfsd6, Mpped1, Gpr3, Kmt2e, Reep6,
Plcb3, Btbd10, Gpatch8, Rpl8, Vdac1, Eef1akmt3, Rad17, Ip6k1, Lingo1, Golph3l, Dnaaf2, Raver1, Tcim, Sharpin, Ywhaq, Prr15l, Cdc6, Hpdl, Tom1l2, Glp2r, Taf6l, Brdt, Rab3gap1, Cacng7, Ccdc82,
Ttc9c, Mtcp1, Thbs3, Hook1, Gm2a, Tst, Grik2, Taf7, Pcdhac1, Pigs, Eif2s1, Fbxl6, Paqr3, Ubxn1, Tspyl1, Anapc7, Cacnb4, Znrf3, Armcx4, Ccl4, Pld5, Dock11, Rbm19, Dnajc6, Aagab,
Liat1, Jagn1, Etfdh, Gid4, Mterf2, Smarcb1, Socs7, Gna11, Scg2, Arl6ip1, Ndufb8, Api5, Rad51ap2, Zfp82, Prkaca, Churc1, Pias1, Nfx1, Cpap, Skap2, Gm10778, Spop, Klhl11, Micos10, Acp4,
Ostc, Rbx1, Acy1, Ca8, E2f3, Epha8, Limd1, Adnp2, Tcf4, Gle1, Faap20, Tmem67, Rimbp2, Ago4, Rpl37, Cabyr, Pcnx3, Rasgef1c, Trappc9, Mast1, Cstf3, Ppt1, Actr3, Baiap3, Diablo,
Arid4b, Dynlrb1, Cbx6, Slc26a5, Shank1, Elmo2, H2-Eb1, Lgals7, Pls1, Klhdc7b, Foxj2, Slc68a1, Serpinb5, Maf1, Pyroxd1, Mapk14, Sack1g, Mcm3ap, Srsf11, Abca2, Tbcb, Rxylt1, Tatdn2, Dhcr24, Dhx16,
Slc38a2, Fgd4, Hcrtr1, Rbm45, Tacc3, Acaca, Dnaaf4, Slc38a8, Dars1, Fnbp4, Lyve1, Dcaf5, Gm20422, Btrc, Mbd2, Mtfr2, Eif2s3x, Rpusd4, Stag1, Ap4m1, Marchf4, Kxd1, Hcfc1, Zyg11a, Lrtm2,
Dzank1, Wdr43, Il20ra, Ikzf3, Efhc1, Zfp958, Acvr1b, Uqcrb, Chac2, Copb2, Bbc3, Mgat2, Hivep1, Dnah6, Atp5mj, Apba1, Gzmk, Zfp213, Bcl6b, Nudt14, Zhx3, Sec22a, Larp1b, Sepsecs, Snx1,
Rbbp4, Uba2, Sec63, Htatip2, Rab9, Dcakd, Sik2, Mettl3, Lsm8, Plaa, Slf1, Mtarc2, Ggnbp1, Trp53rka, Mfng, Arap1, Rsrc1, Adgrl2, Ins1, Slirp, Isoc2a, Tex30, Ush1g, Dnmt1, Amer2,
Fbxo33, Ksr1, Gata3, Spint2, Fam47e, Kansl1l, Slc25a16, Crisp2, Selenok, Crebrf, Cdc25c, Sema3d, Col27a1, Smad3, Fam168b, Gm10800, Syngr3, Psmg1, Uqcc2, C2cd2, Snurf, Pafah2, Dguok, Stxbp3, Impa1,
Mat2b, Grm8, Mrps11, Ecel1, Gpr39, Ranbp2, Ppp1r37, Ralb, Amz1, Lamtor4, Fndc11, Pan3, Flnb, Erlin2, D17H6S53E, Dlg5, Slc35a1, Zbtb40, Spopl, Morn5, Ilkap, Pdlim7, Prelid2, Klhdc8b, Acot9,
Snhg16, Slc29a1, Bod1l, Zfp143, Zbtb33, Zfand1, Tspan7, Sh3bp4, Nat8f4, Carmil1, Klhl2, Inpp5b, Tmem215, Hbb-bs, Spsb1, Kdm5a, Nbas, Coa6, Akap5, Chst11, AU041133, Ccar2, Neurl2, Akt1, Pcdh1,
Zmat3, Ccp110, Nasp, Dynlt2b, Gm26938, Spr, Zfp459, Tmem141, Chdh, Dnaja4, Max, Samm50, Rbsn, Eif2ak3, Tomm7, Nme1, Pygb, Ankrd9, Atp7b, Kcnj5, Xpo4, Tubd1, Pacsin1, Ctxnd1, Hibch,
Impdh2, Jdp2, Slc19a2, Taf1c, Tmie, Bcl2, Dpp8, Gfm2, Selenoh, Fam217b, Ptges3, Tbcel, Arl4d, Cacna2d2, Coq8b, Setd1b, Hnrnpm, Kars1, Fbxo31, Zfp46, Chrna9, Mtnd6, Arfrp1, Sarnp, Bmpr1a,
Arhgap22, Ndrg1, Tcaf1, Srp68, Fam219a, Slc35f4, Grhl1, Napb, Manf, Cdkn2d, Atf4, Srpk2, Zbtb21, Thyn1, Lypd6b, Gm14410, Brwd3, Myef2, Faah, Apex1, Satb2, Vmn1r4, Ccdc158, Cmc1, Col6a2,
Nisch, Rsph6a, Axin1, Ube2g1, Ndel1, Mgat5, Bcat1, Rpl35, Commd1, 4930519G04Rik, Fanci, Ppox, P3h4, Cflar, Krcc1, Hsph1, Usp53, Mlxipl, Mcc, Cacnb1, Hbp1, Dab2ip, Mcf2l, Mrpl37, Slc17a5,
Tmbim6, Dmap1, Atg13, Sod2, Mrpl54, Fgf20, Lztfl1, Thap1, Tmed10, Tfr2, Pcdh19, Rabep2, Fubp3, B3glct, Slc25a39, Adat3, Mbd5, Cox20, Tyw2, Trappc10, Fbh1, Coq2, Tex22, Fam43a, Gm867,
Mef2a, Lhx6, Spc25, Zc3h12c, Tmem154, Mettl15, Sfxn4, Dpy19l3, Gm8113, Klhdc9, Bspry, Galr3, Ciao2a, Morc2a, Arf4, Atp23, Zbtb34, Urb1, Zfand2b, Cilp, Brca1, Tmem127, Mpv17l2, Zc3hc1, Stxbp6,
Tomm40l, Cmc2, Zfp93, Vamp4, Acaa1a, Poc1b, Sipa1l1, Zbtb43, Mecr, Rpl14, Tmprss7, Yars2, Fbxo47, Banp, Zfp1007, Snn, Sdhaf4, Sfi1, Ggact, Selenon, G3bp2, Marchf3, Ddx60, Ptcd2, Golga3,
Srsf1, Ttyh3, Zdhhc20, Pik3c3, Kcnb1, Clspn, Phyh, Mrpl27, Cep68, Rtraf, Zyg11b, Dnah9, Snai2, Dph3, Mtnap1, Ppp1r2, Efna1, Cdc5l, Prepl, Pdap1, Camk2a, Uox, G3bp1, Vps52, Neil3,
Cimip4, Lin54, Borcs8, Eif3e, Zfp120, Ccdc160, Tmem33, Plekhh2, Cacna1c, Chmp7, Mfsd2a, Arsg, B2m, Pacc1, Vstm2l, Dock8, Tnks2, Qtrt1, Mmadhc, Cep350, Nampt, Ppp1r12b, Rrm2, Polm, Cherp,
Hyal1, Gns, Zcchc9, Tfpt, Cib2, Smagp, Polr3h, Vash2, Kbtbd3, Glb1l2, Knstrn, Cfap91, Tk2, Arf3, Atp5pf, Wars2, Aff2, Nfat5, Fndc8, Polr2m, Zbtb12, Sfr1, Snx25, Ubald1, Trank1,
Hnrnph1, Aars1, Rab5c, Mbd6, Rpl38, Nmt1, Kcnh3, Gpr176, Csnk2b, Sf3a2, Samhd1, Rfc3, Rab36, Fnbp1l, Sbno1, Ttk, Tlnrd1, Yipf4, H2-Ob, Slc2a4, Opn5, Tent2, Bpgm, Klhl28, Rnf181,
Qpctl, Adprm, Mars2, BC030500, Cttnbp2nl, Bcap29, Rwdd4a, Ankrd17, Greb1, Ing2, Gfra3, Slc25a46, Map7, Cxcl1, Tnfaip2, Pla2g4a, Ldlrad3, Cnpy3, Baz2a, Rsph9, Usp15, Cpne8, Pdcd11, Six2, Tmem259,
Disc1, Atxn1l, Dnajc2, Il3ra, Elapor1, Ercc6, Cabp1, Fgf15, Slc31a2, Thumpd3, Acot13, Rfxank, Mrpl30, 1700029H14Rik, Dtl, Il2rb, Upf2, Aatk, Ppid, Ltb4r1, Armc3, Nrep, Dhrs3, Cox14, Thap11,
Mllt3, Mrps18c, Thada, Zdhhc5, Plk4, Prkacb, Tmcc3, Mapt, Slc25a26, Top1, Xrcc3, Yes1, Zfp746, Sike1, Kdm3b, Hs3st5, Dhx33, Far1, Riok3, Cops4, Egfem1, Slc39a7, Abcb6, Pigk, Ncapg2,
Stau1, Slc16a3, Mix23, Icam4, Lyar, Wscd2, Zfp677, Wnt9b, Eipr1, Wipf2, Slc13a2, Synrg, Xylt1, Pck2, Col1a1, Rnf149, Blzf1, Ahrr, Secisbp2, Snw1, Trappc6a, Disp2, Mttp, Fars2, Crtc3,
Cfap61, Miip, Syt2, Nup50, Zfp846, Atp6v0d1, Lrrc73, Sh3tc2, Imp4, Tmem120a, Enox2, Xpo1, Htr1d, Wdfy4, Irf7, Nutf2, Plekha7, Fbxl2, Reps2, Gng7, Ints6l, Pde4dip, Eci1, Sdf4, Slc35b2,
Epb41l1, Ublcp1, Dicer1, Dhrs13, Tnk1, Gtf2ird1, AU040320, Nabp2, Cabcoco1, Fam220a, Gpalpp1, Sfpq, Ift70a1, Zap70, Gm10964, Heatr5a, Orc3, Tm9sf1, Fbln5, Cdca2, Ext1, Khdrbs1, Fam221b, Neil2, Top2a,
Ddhd2, Mex3c, Sec24a, Vma12, Hdac10, Gm17606, Enpp5, Urm1, Snx21, Slc25a53, Ube2f, Pbld2, Ddx6, Arhgap9, Fubp1, Cstf2, Uhmk1, Ccdc85a, Sct, Lrrc47, Syf2, Qng1, Ctsf, Zscan20, Tnip1,
Mrpl4, Calm2, Cldn12, Xpa, Plekhg4, Slc30a9, Dnajc11, Brca2, Upp2, Oasl2, Gps1, Steap2, Asf1a, Sgsm2, Wdr45b, Camsap2, Eif4e, Snai3, Asxl1, Smc1a, Kat6a, Atp11b, Cyp2u1, Tsg101, BB014433,
Rdh8, Gm49342, Btbd8, Dusp2, Rufy2, Mon1b, Slc14a2, Gm43738, Nmral1, Zmym6, Knop1
